# SCRT2 (scratch family transcriptional repressor 2)

Organism: Homo sapiens
Source: ChEA3 tissue library, retina
Content: genes co-expressed with the factor in samples of this tissue

Co-expressed genes (300):
IGLON5, JPH4, NLGN3, GABBR1, KIF3C, BMERB1, RAB6B, KIF5A, GDI1, NEFM, RAB15, RTN1, MAPT, GNG3, TAGLN3, LINGO1, MAP6, SV2A, SYT13, ELAVL3, CELF5, BARHL2, CORO2B, CACNB1, PNMA3,
GLRA2, CHRNA4, SHISA7, INA, UNC13A, TTC9B, SSBP3, FAM131B, ATP6V1G2, L1CAM, GDAP1L1, SEPTIN6, NMNAT2, KCNQ2, PIP4K2B, CCDC184, GABBR2, TMEM163, POU4F1, SOBP, APBA1, MAST1, SLC17A6, GPR153, MAPRE2,
CALM3, RIT2, ATP9A, BASP1, RBFOX1, RBPMS2, BCL9, SAMD14, CRMP1, NACAD, PLEKHA6, TMEM35A, OLFM1, CADM3, CLIP3, RUNDC3A, KLC1, CLCN6, ARHGAP33, CPNE9, GPR149, ACKR1, APBB3, SEPTIN3, SYT3,
ATCAY, PSD2, GABRA3, RAB11FIP4, CACNG5, FXYD7, LGALS8, NRN1, ZDHHC8BP, TUBB2A, HSPA12A, KCNAB3, YWHAH, CELF4, MATCAP1, MYT1L, PHF24, ATL1, ACTL6B, ZNF521, ASTN1, MPO, PDZD4, RBFOX3, CPLX2,
STMN4, MEIS3, PCDHGC4, DSCAM, EOMES, NALF2, DGCR5, MDC1, PPP1R1C, CACNG3, CASTOR3P, CDKN2D, CTNND2, CHRNA6, MTUS2, CACNA2D2, BSN, SRRM3, TRH, MGAT3, GDPD2, VSTM2L, PRRT2, TMEM151B, RNF112,
RBPMS, FKBP1B, NOL4L, GNAS, ZCCHC12, TCEAL5, VSTM2B, B3GAT1, SBK1, DPYSL5, PRKCB, RUSC1, CCDC136, TRIM3, MYT1, SMIM18, CHGB, ANKS1A, TMEM145, FXYD6, KCNK4, ADD2, NSG1, RIMS4, SPMIP6,
CAMK2N1, NNAT, GNAO1, SLC24A3, CELF3, KCNA2, RGS7, PTPN5, RTN2, PNMA1, SLC25A14, TFAP2B, AC000041.10, MAPRE3, MRFAP1L1, CYRIA, RET, CCER2, CD200, SEPTIN5, NRXN2, PIRT, NCAN, FAM219A, SALL2,
PRR36, REEP1, RTN3, DPF1, ATAT1, SCRT1, NOVA2, ADARB1, SMPD3, SUSD4, LGI2, FERD3L, EPB41L3, CRABP1, SEZ6L, IRX2, RAB3C, SULT4A1, CABLES2, CACNG2, MLLT11, TMEM178A, GRM3, PDE9A, MAPK10,
TPPP3, PTCH1, DTX1, SLITRK2, STK32A, NEFL, SLC8A2, ARID1A, PKIA, GNG2, DNAAF9, MARCHF11, SCN8A, SDR39U1, PJA1, IFT27, INPP5F, SMARCC2, FYN, HCN3, ABAT, ZNF423, VAMP2, LPCAT4, SLC35F1,
FAM168A, SHISAL1, ADGRL1, PAK5, SIX3, PPP1R1A, CACNG7, CHD5, POU2F2, PAIP2, SEMA6A, ACVR1B, FABP6, MCF2L, EVL, TRIM67, NOVA1, CPNE4, FSTL4, EBF1, DNAJB5, KLHDC8A, CHRNB3, EPB41L1, HCN4,
DIRAS1, RALGPS1, CACNG4, RIMS3, SMG7, SNCG, CDK5R1, ZSWIM5, GLT1D1, NFASC, EPHB1, CNIH2, APBA2, FAXC, TP53I11, CNTFR, ADAM22, RAP1GAP, FNDC9, DTX3, GPRASP2, KCNK9, LRFN5, NCOA5, SCN2A,
RFPL1, AC108448.2, JAKMIP3, ISLR2, DRD5, SPTAN1, TEX14BP, ST8SIA3, TMEM121B, RGS8, DRP2, C3orf70, NSG2, MARF1, SMAP2, FAM219B, RGS6, AC000095.9, DRD2, TUBA1A, DLG2, KCNIP1, CALB2, NGRN, BCOR
